Organism: Escherichia coli K-12
Source: Gene Ontology annotations
Aspect: molecular function
Evidence codes: IDA direct assay; IEA electronic annotation; IMP mutant phenotype

Genes annotated directly (3):
- rihA (pyrimidine-specific ribonucleoside hydrolase RihA): enables, IMP PMID:11027694; IDA PMID:16411753
- rihB (pyrimidine-specific ribonucleoside hydrolase RihB): enables, IEA
- rihC (ribonucleoside hydrolase RihC): enables, IDA PMID:11027694

GO term: ribosylpyrimidine nucleosidase activity
Catalysis of the reaction: an N-D-ribosylpyrimidine + H2O = D-ribose + a pyrimidine.
Identifier: GO:0050263
Parent terms: is a hydrolase activity, hydrolyzing N-glycosyl compounds
Child terms with annotated genes: uridine nucleosidase activity (3)
